Gene set: ZNF550 human tf ARCHS4 coexpression
Species: Homo sapiens
Database: Enrichr library ARCHS4 TFs Coexp
Set type: genes whose expression correlates most with the named gene across public RNA-seq samples
Resource: http://amp.pharm.mssm.edu/archs4

Genes (299):
RP11-495P10.10, AC027682.1, RPS10P28, DNAJC25, HNRNPU, RP11-574E24.3, ZNF559, ZNF140, PCBP2, SYNJ2BP-COX16, PFN1P4, AC083899.3, FAM91A3P, RP11-155G14.5, HNRNPA1L2, VSTM5, TLL2, NAA60, RP11-382B18.5, CCDC138, VN1R83P, RP5-937E21.8, HERPUD1, CTD-2542C24.14, ERCC5,
AC005779.2, RP11-403I13.4, ALG1L2, OSER1, ZNF254, BCAS2, ASCL1, TOPORS, CTD-2285G11.1, GNAI3, MRPL37P1, AC004019.10, RP11-467J12.2, HAPSTR1, ZDHHC4P1, HBS1L, KIZ, ATG101, PHYHD1, ELOA, RP11-365D23.4, RPL35AP35, BORCS8, CCDC180, YTHDF3,
ZNF619, TMEM238, PIK3C3, PARP2, PDPK2P, GUSBP2, ZNF18, OR2A1, RP11-1221G12.2, ZNF79, ZNF417, AC004381.8, RP11-295P9.13, SOX3, RP11-903H12.5, RNASE4, RP11-266K4.1, ZNF226, ITPRIPL1, ZNF548, CAMLG, ST13P11, ACADM, PRPF38A, CDK5,
EPC1, BMS1P4, MED17, NBPF3, WFIKKN2, ZNHIT3, CNTNAP3, CDRT15, CD99P1, RP11-158M2.6, TAS2R46, UBE2Q2P2, CTA-313A17.2, EEF1B2P7, BNIP3P13, RIPK4, LINC02881, PAIP2, OR2C3, ATE1OSP, BNIP3P18, HNRNPDL, C14orf93, CCDC144NL, LINC00674,
ZNF705A, CCNJP2, MTF2, RP11-123K3.4, AFG3L2, SCAMP1, RP11-553D4.2, GS1-259H13.13, PFN1P2, NBPF1, GSX1, RP13-33H18.1, TMEM134, TARS2, SMN2, ZNF512, ZNF470, ARPP21, GPR61, DCAF13, DLD, C6orf62, CTC-281F24.3, CSPG4P13, NUTF2P7,
UNC79, DPY19L2P4, RP11-458D21.5, MYNN, BMS1P2, ZNF484, KRCC1, AGAP6, RRN3P1, SEC31A, ZKSCAN5, RPS3P1, ARRDC3, PJA1, CSPG4P11, RP13-235E23.1, NPM1P26, SLC30A5, OR2A9P, MTCYBP32, FLRT3, RP11-1223D19.2, ABHD17B, RP11-96C23.11, PTCHD3P1,
PPP2R5E, RP11-548K12.4, PDXDC2P, ZNF12, PDZK1P1, TXLNA, ZNF10, PGM3, PCNAP3, ULK4P3, PPP2R2D, KRT8P7, RP11-382D8.3, GOLGA8M, PFKFB4, XX-FW81066F1.2, RP11-141C7.3, ZNF614, TACR2, NBPF5P, SUGT1, GEMIN4, AC093724.2, RP11-141C7.2, RP11-405A12.1,
ZNF518A, AC013267.1, ERCC6L2, AC010547.9, SNX18P26, METTL25, DEFB109A, RP11-141C7.5, OSTN, ABCB10, TNRC6B, TCHP, SAMD8, MTERF4, SFXN4, RP11-403I13.9, RP11-478C6.6, CDC37L1, AC131097.4, RP11-403P17.5, PRSS51, GPR179, RP11-727A23.1, AF011889.5, BNIP3P5,
TXNL1, ADAMTS7P4, ZNF891, GLUD1P6, RP11-23J9.6, ZNF761, BMS1P1, ZNF114, YPEL5P2, IKZF5, RP11-256K7.1, ZNF543, RP11-343C2.9, TGDS, TOMM20P1, DEFB109D, ARHGAP15, RP3-354N19.3, CKS1BP7, RP11-106M3.2, ZNF71, RBM17P3, ACBD3, ZBTB45P1, CSPG4P5,
PRIM2, RP11-23J9.7, TPMTP2, RP11-578O24.2, EPO, OR7D2, BMS1P3, RP11-84A14.6, LINC00680, BANF1P1, ENPP7P7, ENOX2, ZNF519, SPCS2, RP11-43F13.1, THADA, PARGP1, SLC37A3, PHOSPHO2, RP11-303G3.6, HDAC1P2, ZNF184, REXO2, CYP4F35P, UBE2D3,
RP11-505K9.4, DCUN1D1, RP11-343C2.7, RBM17P2, CLSTN2, OR2A20P, OVOL1, ZZZ3, GRK7, RP11-325P15.2, AC019129.1, FAM169A, SMURF2P1, ENPP7P4, LMOD1, PFN1P3, RP11-611O2.3, CBFB, TSPAN10, SVIL2P, TOMM20P4, SULT1A3, CTD-2547E10.6, UBE4A, GPAA1P1,
ZSCAN12, CHD9, GFPT1, CTD-2104P17.1, PFN1P10, PTTG1P1, THSD7A, ADRA1B, KLHL28, BMS1P7, NUS1P2, PBOV1, GEMIN2, RP11-402G3.4, PLB1, RPS3AP33, UTS2R, GAN, ZFP92, RP11-16E23.4, MIPEPP3, PPP1R2, PFN1P8, CASP8AP2
